Organism: Bos taurus
Source: Gene Ontology annotations
Aspect: biological process
Evidence codes: IEA electronic annotation

Genes annotated directly (2):
- IDE (insulin degrading enzyme): involved in, IEA
- VPS54 (VPS54 subunit of GARP complex): involved in, IEA

Further genes annotated to more specific terms (4):
TRIM32 UBE2C UBE2S TRIM6

GO term: ubiquitin recycling
Any process involved in the maintenance of an internal steady state of ubiquitin monomers and free ubiquitin chains at the level of the cell by recycling ubiquitin from proteasome-bound ubiquitinated intermediates.
Identifier: GO:0010992
Parent terms: is a cellular homeostasis
Child terms with annotated genes: free ubiquitin chain polymerization (4)
